# lpsmediated

Organism: Homo sapiens
Source: Harmonizome dataset GeneRIF Biological Term Annotations
Set type: biological term
Association: gene-biological term associations from literature-supported statements describing functions of genes
Measurement: association by literature curation

Genes (23):
- RELB (RELB proto-oncogene, NF-kB subunit)
- CXCL8 (C-X-C motif chemokine ligand 8)
- VCAM1 (vascular cell adhesion molecule 1)
- RNF2 (ring finger protein 2)
- DDAH2 (DDAH family member 2, ADMA-independent)
- TNF (tumor necrosis factor)
- SYK (spleen associated tyrosine kinase)
- NPR1 (natriuretic peptide receptor 1)
- DEFB4A (defensin beta 4A)
- CD163 (CD163 molecule)
- GPX1 (glutathione peroxidase 1)
- NUCLEOLIN (nucleolin multifunctional protein)
- RHOA (ras homolog family member A)
- NPR3 (natriuretic peptide receptor 3)
- VWF (von Willebrand factor)
- LILRA2 (leukocyte immunoglobulin like receptor A2)
- IL1B (interleukin 1 beta)
- TLR4 (toll like receptor 4)
- DEFB114 (defensin beta 114)
- CD14 (CD14 molecule)
- PRTN3 (proteinase 3)
- ICAM1 (intercellular adhesion molecule 1)
- CXCR6 (C-X-C motif chemokine receptor 6)
